# ZNF654 (zinc finger protein 654)

Organism: Homo sapiens
Source: ChEA3 tissue library, liver
Content: genes co-expressed with the factor in samples of this tissue

Co-expressed genes (300):
GTF2A1 FBXL3 EXOC5 DIS3 FCHO2 KLHL28 KIAA1143 USPL1 LTN1 BZW1 PJA2 CEP120 XRN1 LRRC40 ZNF148 MARCHF7 TBC1D23 QKI RLF RBM7 ZBTB11 RSBN1 TOGARAM1 PRKAA1 WAPL
PIK3CA APPL1 WASHC4 ALKBH8 KLHL24 RNF169 ZNF800 HIPK3 UBA6 PIBF1 CUL5 ZBTB1 VCPIP1 MSL2 SKIL ERBIN CAPN7 GABPA ZDHHC21 DNAJB14 SMC5 NAA30 LYSMD3 FEM1C PPP2R5E
SLC71A1 HECA PDE12 NCK1 TASOR SNX13 ZNF24 KMT5B SLC35A5 RANBP6 PBRM1 SOCS4 CGGBP1 POLK CEP85L PABIR1 JMY NGLY1 ZNF770 SLK LMBRD2 ANKRD13C FERMT2 TRIP11 ZC3H12C
TNKS2 ZNF470 ATM SLAIN1 LIN7C FHIP2A CRYBG3 SGPP1 SMAD4 PCNX1 AKAP11 ZBTB21 UFL1 RAB21 CDK17 MAP3K2 LMAN1 ZNF12 FCHSD2 ZBTB41 HECTD1 STYX STAG1 SAMD8 SP3
ZNF639 RBAK THAP12 ZMYM1 OTUD4 RBM27 MYNN PDS5B LACC1 PREX2 YES1 CMTR2 ZBTB44 USP37 PIK3R4 RB1 SLC16A7 CTDSPL2 UHRF2 PPP4R2 PRORP DIXDC1 BIRC2 MIOS CERT1
PPP4R3B RASA2 PLSCR4 DDHD2 NPHP3 MKLN1 CCDC81 CSNK1G3 FBXO28 PPP6R3 ITSN2 NBN LNPK RALGAPA1 ARL6 FBXO33 SMARCA2 SCAF11 MIER1 UVRAG TEK DPP8 ZNF721 LZTFL1 ITCH
MTMR9 TRAPPC8 PCF11 TPP2 SENP6 BBIP1 PTAR1 IL18R1 ZFYVE16 CCDC39 PKN2 MTMR6 ICE2 AZI2 MON2 CPNE3 TRAPPC6B SMARCAD1 MFN1 CREBRF NEK7 RAPGEF6 VPS36 SIKE1 ZMYND11
NPAT TOMM70 EMSY SPCS3 HBP1 BNIP2 HYCC2 FNDC3A ARL13B LIN54 AP5M1 RDX G2E3 UFM1 TMEM106B GPALPP1 ZNF644 USP25 SECISBP2L NAA16 ARFGEF1 SNRK UBR3 ASB14 CNOT6L
PDLIM5 CYLD KATNAL1 LATS1 CEP97 LRRC70 SLC35A3 MAPK8 KLHL15 ATXN7 APC PPM1A HACE1 USP47 DENND1B ACAP2 KDM5A DNAJC24 DDX6 FYTTD1 FNIP1 EPS15 EIF2A RICTOR TIPARP
SCYL2 TENT2 TLR4 RELCH CHUK CFL2 EEA1 TDRD15 PHC3 PHF3 PGM2 NUP58 ZMYM6 MAN1A2 QTRT2 WDFY1 GIN1 ADGRL4 CCNT2 TRIM23 STRN3 SPAST PICALM LNPEP SETX
ARHGAP29 CHD1 TOP2B RBM26 TOPORS SPAG9 FOXN2 PIGN BMPR2 CSGALNACT2 SNAPC3 HECW2 USP45 BCLAF1 ZZZ3 TMX3 PNPLA8 ABRAXAS2 ATP11B PIK3C2A NAA25 UBA5 TBCEL ATF2 HCFC2
NSUN3 L3MBTL3 KIAA0586 ZNF484 RTTN USP38 DCAF17 LRRN3 RYBP RSF1 WDR47 LEMD3 KRR1 DHFR2 MYCBP2 NEMF TAF2 STRN NECTIN3 NOC3L KDM7A SRBD1 RAB8B NR3C1 VIRMA
